Sensorineural deafness with dilated cardiomyopathy
Homo sapiens, Orphanet rare diseases and associated genes

Sensorineural deafness with dilated cardiomyopathy is an extremely rare autosomal dominant syndrome described in two families to date and characterized by moderate to severe sensorineural hearing loss manifesting during childhood, and associated with late-onset dilated cardiomyopathy that generally progresses to heart failure.

Identifier: ORPHA:217622
Parent terms: is a Syndrome associated with dilated cardiomyopathy

Associated genes (1):
- EYA4 (EYA transcriptional coactivator and phosphatase 4): disease-causing germline mutation(s), PMID:15735644
